microRNA set: TMEM33
Species: Homo sapiens
Database: miEAA, NPInter precursor

microRNAs (2):
hsa-mir-191, hsa-mir-107
